# immunodeficiency 70

Organism: Xenopus laevis
Source: Alliance of Genome Resources disease annotations
Evidence codes: IEA electronic annotation

A combined T cell and B cell immunodeficiency characterized by decreased CD4+ T cells, decreased CD19+ B cells, recurrent bacterial infections, and severe cutaneous warts on the hands, feet, and face that has material basis in heterozygous mutation in the IVNS1ABP gene on chromosome 1q25.3.

Associated genes (2):
- ivns1abp.L (influenza virus NS1A binding protein L homeolog): implicated via orthology, IEA based on IVNS1ABP (Hsa)
- ivns1abp.S (influenza virus NS1A binding protein S homeolog): implicated via orthology, IEA based on IVNS1ABP (Hsa)

Identifier: DOID:0112005
Synonyms: IMD70
Parent terms: is a autosomal dominant disease; is a combined T cell and B cell immunodeficiency
